Organism: Aspergillus nidulans FGSC A4
Source: Gene Ontology annotations
Aspect: biological process
Evidence codes: IEA electronic annotation

Genes annotated directly (1):
- AN0408: involved in, IEA

GO term: triglyceride mobilization
The release of triglycerides, any triester of glycerol, from storage within cells or tissues, making them available for metabolism.
Identifier: GO:0006642
Synonyms: triacylglycerol mobilization
Parent terms: is a triglyceride metabolic process
